cns infection
Homo sapiens, Harmonizome dataset HPO Gene-Disease Associations

Link: http://compbio.charite.de/hpoweb/showterm?id=HP:0011450
Set type: phenotype
Association: gene-phenotype associations by mapping disease genes to disease phenotypes
Measurement: association by data aggregation

Genes (62):
- HLA-B (major histocompatibility complex, class I, B)
- IGHM (immunoglobulin heavy constant mu)
- AMACR (alpha-methylacyl-CoA racemase)
- NCF1 (neutrophil cytosolic factor 1)
- NCF4 (neutrophil cytosolic factor 4)
- PRF1 (perforin 1)
- PRTN3 (proteinase 3)
- IL2RG (interleukin 2 receptor subunit gamma)
- LRRC8A (leucine rich repeat containing 8 VRAC subunit A)
- CIITA (class II major histocompatibility complex transactivator)
- RFX5 (regulatory factor X5)
- PIK3R1 (phosphoinositide-3-kinase regulatory subunit 1)
- TNFRSF13B (TNF receptor superfamily member 13B)
- RFXAP (regulatory factor X associated protein)
- MEFV (MEFV innate immunity regulator, pyrin)
- TMEM70 (transmembrane protein 70)
- TCF3 (transcription factor 3)
- C8B (complement C8 beta chain)
- CFI (complement factor I)
- DNASE1L3 (deoxyribonuclease 1L3)
- BTK (Bruton tyrosine kinase)
- IL12RB2 (interleukin 12 receptor subunit beta 2)
- IL10 (interleukin 10)
- GCDH (glutaryl-CoA dehydrogenase)
- L2HGDH (L-2-hydroxyglutarate dehydrogenase)
- HLA-DPB1 (major histocompatibility complex, class II, DP beta 1)
- IL23R (interleukin 23 receptor)
- RAB27A (RAB27A, member RAS oncogene family)
- WIPF1 (WAS/WASL interacting protein family member 1)
- NOD2 (nucleotide binding oligomerization domain containing 2)
- C8A (complement C8 alpha chain)
- VANGL1 (VANGL planar cell polarity protein 1)
- SLC6A19 (solute carrier family 6 member 19)
- BCL6 (BCL6 transcription repressor)
- STAT4 (signal transducer and activator of transcription 4)
- HLA-DRB1 (major histocompatibility complex, class II, DR beta 1)
- C5 (complement C5)
- BCL2 (BCL2 apoptosis regulator)
- PTPN22 (protein tyrosine phosphatase non-receptor type 22)
- LBR (lamin B receptor)
- WAS (WASP actin nucleation promoting factor)
- BLNK (B cell linker)
- CARD9 (caspase recruitment domain family member 9)
- CD79B (CD79b molecule)
- TLR4 (toll like receptor 4)
- NCF2 (neutrophil cytosolic factor 2)
- IGLL1 (immunoglobulin lambda like polypeptide 1)
- CTLA4 (cytotoxic T-lymphocyte associated protein 4)
- ACVRL1 (activin A receptor like type 1)
- MNX1 (motor neuron and pancreas homeobox 1)
- SH2D1A (SH2 domain containing 1A)
- RAG2 (recombination activating 2)
- RFXANK (regulatory factor X associated ankyrin containing protein)
- CD79A (CD79a molecule)
- IKBKG (inhibitor of nuclear factor kappa B kinase regulatory subunit gamma)
- ENG (endoglin)
- RAG1 (recombination activating 1)
- JAK3 (Janus kinase 3)
- CYBB (cytochrome b-245 beta chain)
- C4A (complement C4A (Chido/Rodgers blood group))
- CYBA (cytochrome b-245 alpha chain)
- ATRX (ATRX chromatin remodeler)
